# endosomal vesicle fusion

Organism: Saccharomyces cerevisiae S288C
Source: Gene Ontology annotations
Aspect: biological process
Evidence codes: IBA biological aspect of ancestor; IEA electronic annotation

The homotypic fusion of endocytic vesicles to form or add to an early endosome.

Genes annotated directly (2):
- VPS41 (Vps41p): involved in, IEA; IBA
- VPS8 (CORVET complex membrane-binding subunit VPS8): involved in, IBA

Identifier: GO:0034058
Synonyms: endosome vesicle fusion
Parent terms: is a vesicle fusion
